# stress-induced childhood-onset neurodegeneration with variable ataxia and seizures

Organism: Homo sapiens
Source: Alliance of Genome Resources disease annotations
Evidence codes: IAGP association of genotype and phenotype; IEA electronic annotation

A neurodegenerative disease characterized by variable ataxia and seizures, has material basis in homozygous mutation in the ADPRHL2 gene on chromosome 1p34, and has symptom seizures, muscle weakness, giat ataxia, impaired speech, hearing loss, and cerebellar atrophy.

Associated genes (3):
- PARG (poly(ADP-ribose) glycohydrolase): implicated via orthology, IEA based on Parg (Dme)
- BPHL (biphenyl hydrolase like): implicated via orthology, IEA based on Parg (Dme)
- ADPRS (ADP-ribosylserine hydrolase): implicated, IAGP

Identifier: DOID:0070352
Synonyms: ADPRHL2-RELATED DISORDER; ADPRS-RELATED CONDITION; CONDSIAS; NEURODEGENERATION, CHILDHOOD-ONSET, STRESS-INDUCED, WITH VARIABLE ATAXIA AND SEIZURES
Parent terms: is a autosomal recessive disease; is a neurodegenerative disease; is a epilepsy; is a Ataxia
